Organism: Rattus norvegicus
Source: miEAA, GO Annotations indirect mature

microRNAs (7):
rno-miR-146a-5p, rno-miR-27a-3p, rno-miR-290, rno-miR-29a-3p, rno-miR-29b-3p, rno-miR-29c-3p, rno-miR-351-3p

microRNA set: mitogen-activated protein kinase kinase kinase binding (GO:0031435)
